HOXD1 (homeobox D1)
Homo sapiens, ChEA3 tissue library, heart

Content: genes co-expressed with the factor in samples of this tissue

Co-expressed genes (300):
NAP1L1P2, RP11-497H16.8, HNRNPA1P73, CCNJP1, RP11-108F13.2, RP4-613B23.5, TIMM9P3, ISCA2P1, AC006033.22, KB-67B5.12, OR52W1, GMCL1P2, RPL10P5, CTD-2544L4.1, UBE2MP1, RP11-751K21.1, UBTFL3, U91328.2, RP11-277P12.6, PGAM1P3, ALOX12P1, UBTFL6, SDHCP1, FBXO47, ELL2P1,
GPS2P2, RP11-382B18.3, RP11-403I13.10, ACTG1P24, UBTFL9, CLIC4P1, SUPT20HL2, RP11-688H10.1, DBF4P1, RP11-792A8.1, GAPDHP68, CT476828.20, RLN1, CTD-2102P23.1, HTATSF1P1, HNRNPA1P12, GUCY1B2, RP11-114H7.1, RPL24P7, CXorf65, RP11-193H5.8, PLA2G12AP1, ASS1P2, RPS7P4, TMEM185AP1,
RP11-293B7.1, RP11-449L13.2, RBM14-RBM4, UBQLN3, P2RY12, SLC46A2, C10orf62, RPL21P8, AC003973.1, CTD-2192J16.24, RP11-181D18.4, AC003002.6, CTC-360J11.4, AC104389.2, TPM3P7, RP11-480G7.2, HIGD2B, NCF1B, TTLL9, SMIM17, RAD51AP2, XRCC6P2, SLC60A2P1, FDXACB1, CTD-2006C1.10,
NXNL1, ZNF890P, AL590762.11, CCDC134, TMEM253, RP11-572F4.1, RP11-540D14.8, RPL12P12, UBTFL11, NUTM2HP, RP11-564A8.4, H2BC27P, RPL7AP64, RP11-154D6.2, CCDC163, IL23A, METTL14, CFHR2, IGKV3D-15, ABCG5, TASL, ATF4P4, RPS4XP6, AC004386.4, RP11-54D18.2,
RP11-665C16.1, CTD-2290C23.1, MS4A3, RHOXF2B, MTCO3P11, ZBED8, HSD17B7P2, AC010522.1, GRID2IP, RPL7AP60, AC074367.1, PSG2, PMS2P4, PMS2P2, RP11-628J14.1, CD3G, MSMP, ACTL10, FCRLB, AL590235.1, RP11-292B8.2, CYP3A7-CYP3A51P, SPHAR, SDR42E2, RP11-618P17.4,
NTN5, TRIM67, ST20-MTHFS, PXT1, DEFA4, HNRNPA1P43, CDPF1, C11orf91, HSD17B7, GDF9, KLHL35, ETV2, AC104389.1, AC003682.17, KRT10-AS1, SHF, RP11-767L7.1, ERICH6B, SLC35G6, PTPRR, TMEM239, RPRML, SMIM11B, RPL7P9, CHST8,
CYP51A1P3, RP11-677N16.1, VSIG8, NAP1L5, ZNF887P, NDUFA2, SPATA1, IL5RA, SLC6A14, RPS19P1, CDNF, DNAJC17, RNF43, RP4-791K14.2, POP4, RP11-302B13.1, RPL13AP3, RP11-460G11.2, ATRAID, RP11-483G21.3, ANKRD34A, CH17-270A2.2, ZC2HC1C, PMS2P7, RP11-114H24.2,
LRRC37A5P, C12orf57, MTHFD2P1, RFESD, MAGOH2P, H2BC15, CCT6B, CCDC142, ZNF547, EMX2, CNGB3, RP11-358L22.2, SLU7, RP5-1049N15.2, RP11-201K10.3, PMS2P1, CTC-454I21.3, LPAR6, MIOX, C17orf67, MISP, EIF4A2, GAPDHP69, RP11-266L9.4, SNHG32,
CNR2, PCNX2, CTD-2021A8.3, LNP1, SEMA4A, SLC16A14, LIMS4, HPGDS, TMPRSS13, CHUK, PRDX3P4, C2, SPRTN, ZFAND1, ZSCAN23, RP11-354K4.1, GARIN5A, NUDT13, RP11-578F21.6, GCDH, RP11-43P5.1, MS4A6A, NEK8, PON1, SAP30,
CYP8B1, DEFA3, RP11-102M11.1, OTC, TRMT10A, AC004980.7, ZNF487, P2RY13, COG8, CSKMT, UST, TUBA5P, GBP1P1, AXDND1, SLC9B1, LYPD2, SLCO1B1, H2BC6, U2AF1L4, CYP2B6, UBAP2, CD28, HMGN1P14, GPR21, ABCB5,
C19orf81, RAB43P1, PPM1N, FSTL5, GZMA, DBP, CLXN, CYP4F62P, AP004289.1, C9orf43, ERMN, OMD, EPB42, PPFIA3, RP5-875O13.6, MRPL37P1, EID2B, HNRNPMP1, RP11-578F21.10, PTGES3L-AARSD1, DNAJB5P1, CCDC89, CCNK, ICAM2, IL32,
CHST5, CFAP206, IHO1, RBMX, DKC1, GAPDHP70, CTD-2554C21.1, CDKL1, SNHG33, IL10, RCC1, TP53TG5, RP11-705C15.2, NOP58, SPACDR, CCAR1, MS4A10, ACSM6, CFAP184, MRPS28, CHEK2P2, PPP4R1L, ZNF599, PRDM8, RPL10P15
